Organism: Homo sapiens
Source: Gene Ontology annotations
Aspect: biological process
Evidence codes: IEA electronic annotation

Genes annotated directly (2):
- FLOT2 (flotillin 2): involved in, IEA
- RAB17 (RAB17, member RAS oncogene family): involved in, IEA

Further genes annotated to more specific terms (9):
- STAU2 (staufen double-stranded RNA binding protein 2)
- KIF17 (kinesin family member 17)
- KIF5C (kinesin family member 5C)
- KIF5B (kinesin family member 5B)
- KIFAP3 (kinesin associated protein 3)
- KIF3B (kinesin family member 3B)
- KIF5A (kinesin family member 5A)
- KIFC2 (kinesin family member C2)
- STAU1 (staufen double-stranded RNA binding protein 1)

GO term: anterograde dendritic transport
The directed movement of organelles or molecules along microtubules from the cell body toward the postsynapse in dendrites.
Identifier: GO:0098937
Parent terms: is a dendritic transport
Child terms with annotated genes: anterograde dendritic transport of messenger ribonucleoprotein complex (3); anterograde dendritic transport of neurotransmitter receptor complex (7)
